microRNA set: Gastrointestinal Neoplasms
Species: Homo sapiens
Database: miEAA, HMDD precursor

microRNAs (66):
hsa-let-7a-1 hsa-let-7a-2 hsa-let-7a-3 hsa-let-7a-5p hsa-let-7g hsa-mir-1-1 hsa-mir-106a hsa-mir-106b hsa-mir-107 hsa-mir-122 hsa-mir-124-1 hsa-mir-124-2 hsa-mir-124-3 hsa-mir-1246 hsa-mir-126 hsa-mir-133b hsa-mir-142 hsa-mir-143 hsa-mir-145 hsa-mir-146a hsa-mir-146b hsa-mir-148a hsa-mir-149 hsa-mir-152 hsa-mir-155
hsa-mir-17 hsa-mir-18a hsa-mir-18b hsa-mir-192 hsa-mir-195 hsa-mir-196a-1 hsa-mir-196a-2 hsa-mir-19a hsa-mir-19b-1 hsa-mir-200a hsa-mir-200b hsa-mir-200c hsa-mir-208a hsa-mir-20a hsa-mir-21 hsa-mir-212 hsa-mir-215 hsa-mir-221 hsa-mir-222 hsa-mir-223 hsa-mir-23a hsa-mir-25 hsa-mir-30e hsa-mir-31 hsa-mir-338
hsa-mir-34c hsa-mir-375 hsa-mir-421 hsa-mir-433 hsa-mir-449a hsa-mir-451a hsa-mir-486-1 hsa-mir-494 hsa-mir-497 hsa-mir-499a hsa-mir-7-1 hsa-mir-7-2 hsa-mir-7-3 hsa-mir-92a-1 hsa-mir-93 hsa-mir-98
